GOBP_POSITIVE_REGULATION_OF_POTASSIUM_ION_TRANSMEMBRANE_TRANSPORT
Homo sapiens, MSigDB 2026.2.Hs, GO biological process

positive regulation of potassium ion transmembrane transport

Exact source: GO:1901381

Members (24):
AKAP6, AKAP7, AMIGO1, ANK2, ANO6, ATP1B1, ATP1B2, ATP1B3, FHL1, FLNA, KCNC1, KCNC2, KCNE1, KCNE5, KCNH2, KCNIP2, KCNJ2, KCNN4, KCNQ1, MIR21, NOS1AP, NPPA, OPRK1, STK39
